Enterobacteria phage JP34: curated Gene Ontology annotations
Source: UniProt-GOA
Evidence codes: ISS sequence or structural similarity

host cell plasma membrane (cellular component, GO:0020002)
- P34702 (Lysis protein): located in, ISS
